Organism: Caenorhabditis elegans
Source: Alliance of Genome Resources curated wild-type expression (part 1 of 5)
Further genes annotated only to more specific terms: 651

Genes expressed here (1928):
- twk-6: (Nematoda Life Stage, in situ reporter) PMID:15338614
- nhr-187: (Nematoda Life Stage, in situ reporter) PMID:17244357
- iglr-1: (Nematoda Life Stage, in situ reporter) PMID:22138642
- lnkn-1: (Nematoda Life Stage, in situ reporter) PMID:15338614; (Nematoda Life Stage, in situ reporter) PMID:21611156
- F21G4.1 (Solute carrier organic anion transporter family member): (Nematoda Life Stage, in situ reporter) PMID:15338614
- sra-11: (Nematoda Life Stage, in situ reporter) PMID:15338614
- dog-1 (Helicase ATP-binding domain-containing protein): (Nematoda Life Stage, in situ reporter) PMID:15338614
- mir-83: (Nematoda Life Stage, in situ reporter) PMID:18981266; (Nematoda Life Stage, in situ reporter) PMID:29481550
- tomm-40: (Nematoda Life Stage, in situ reporter) PMID:15338614
- eat-4: (Nematoda Life Stage, in situ reporter) PMID:15338614; (Nematoda Life Stage, in situ reporter) PMID:21304490
- pinn-1 (Peptidyl-prolyl cis-trans isomerase): (Nematoda Life Stage, in situ reporter) PMID:15338614
- hpl-1: (Nematoda Life Stage, in situ reporter) PMID:16905130
- viln-1: (Nematoda Life Stage, in situ reporter) PMID:15338614
- T09F3.2: (Nematoda Life Stage, in situ reporter) PMID:15338614
- nex-4: (Nematoda Life Stage, in situ reporter) PMID:15338614
- zig-4: (Nematoda Life Stage, in situ reporter) PMID:16480708
- ceh-5: (Nematoda Life Stage, in situ reporter) PMID:17244357; (Nematoda Life Stage, in situ reporter) PMID:32601060; 1 more
- dyf-2 (WD repeat-containing protein dyf-2): (Nematoda Life Stage, in situ reporter) PMID:22683808; (Nematoda Life Stage, in situ reporter) PMID:15338614
- his-4: (Nematoda Life Stage, in situ reporter) PMID:15338614
- wdr-20: (Nematoda Life Stage, in situ reporter) PMID:24356955
- sgcb-1: (Nematoda Life Stage, in situ reporter) PMID:16480708
- hpo-9: (Nematoda Life Stage, in situ reporter) PMID:15338614; (adult Ce, in situ reporter) PMID:35134179; 1 more
- pnp-1: (Nematoda Life Stage, in situ reporter) PMID:33878133
- rabx-5: (Nematoda Life Stage, in situ reporter) PMID:32966783
- ets-4: (Nematoda Life Stage, in situ reporter) PMID:20862312
- fmi-1: (Nematoda Life Stage, in situ reporter) PMID:20876647
- nas-39: (Nematoda Life Stage, in situ reporter) PMID:15338614
- kin-32: (Nematoda Life Stage, in situ reporter) PMID:18297732
- phac-1: (Nematoda Life Stage, in situ reporter) PMID:15338614
- C48B6.2: (Nematoda Life Stage, in situ reporter) PMID:11997343
- ubxn-6: (Nematoda Life Stage, in situ reporter) PMID:17498661; (Nematoda Life Stage, in situ reporter) PMID:15338614
- vdac-1: (Nematoda Life Stage, in situ reporter) PMID:26223767; (Nematoda Life Stage, in situ reporter) PMID:15338614
- nfyb-1: (Nematoda Life Stage, RNA in situ) PMID:15704008
- C01F1.6 (Ankyrin repeat domain-containing protein): (Nematoda Life Stage, in situ reporter) PMID:15338614
- lys-7: (Nematoda Life Stage, in situ reporter) PMID:17526726
- clec-52: (Nematoda Life Stage, in situ reporter) PMID:15338614
- cfh-1: (Nematoda Life Stage, in situ reporter) PMID:15338614
- K11C4.2: (Nematoda Life Stage, in situ reporter) PMID:15338614
- mir-35: (Nematoda Life Stage, in situ reporter) PMID:18981266
- oma-2: (Nematoda Life Stage, in situ reporter) PMID:17244357
- tbx-39: (Nematoda Life Stage, in situ reporter) PMID:17244357
- snt-4: (Nematoda Life Stage, in situ reporter) PMID:15338614
- rbm-5: (Nematoda Life Stage, in situ reporter) PMID:30295127
- mec-8: (Nematoda Life Stage, in situ reporter) PMID:15338614; (Nematoda Life Stage, immunohistochemistry) PMID:12397108
- D2007.2: (Nematoda Life Stage, in situ reporter) PMID:15338614
- maea-1: (Nematoda Life Stage, in situ reporter) PMID:15338614
- dhhc-11: (Nematoda Life Stage, in situ reporter) PMID:17244357
- ptr-25: (Nematoda Life Stage, immunohistochemistry) PMID:11335932
- sra-22 (Serpentine receptor class alpha-22): (Nematoda Life Stage, in situ reporter) PMID:15338614
- nekl-3: (Nematoda Life Stage, in situ reporter) PMID:15338614
- dyc-1: (Nematoda Life Stage, in situ reporter) PMID:18094057
- cnb-1: (Nematoda Life Stage, in situ reporter) PMID:12221132; (Nematoda Life Stage, immunohistochemistry) PMID:12221132; 1 more
- osm-10 (Major sperm protein): (Nematoda Life Stage, in situ reporter) PMID:15338614
- bbs-8: (Nematoda Life Stage, in situ reporter) PMID:22683808; (Nematoda Life Stage, in situ reporter) PMID:15338614
- siah-1: (Nematoda Life Stage, in situ reporter) PMID:15338614
- vps-52: (Nematoda Life Stage, in situ reporter) PMID:15338614
- C05G5.1: (Nematoda Life Stage, in situ reporter) PMID:17244357; (Nematoda Life Stage, in situ reporter) PMID:21611156
- vab-3: (Nematoda Life Stage, RNA in situ) PMID:7659159; (Nematoda Life Stage, in situ reporter) PMID:15338614; 3 more
- F45F2.9: (Nematoda Life Stage, in situ reporter) PMID:15338614
- mir-359: (Nematoda Life Stage, in situ reporter) PMID:18981266
- nnt-1 (NAD(P) transhydrogenase, mitochondrial): (Nematoda Life Stage, in situ reporter) PMID:15338614
- prel-1: (Nematoda Life Stage, in situ reporter) PMID:15338614
- ddr-1: (Nematoda Life Stage, in situ reporter) PMID:23147028
- F13H10.1: (Nematoda Life Stage, in situ reporter) PMID:15338614
- nstp-4 (UDP-N-acetylglucosamine/UDP-N-acetylgalactosaminetransporter nstp-4): (Nematoda Life Stage, in situ reporter) PMID:15338614
- C01G10.7: (Nematoda Life Stage, in situ reporter) PMID:15338614
- uig-1: (Nematoda Life Stage, in situ reporter) PMID:15338614; (Nematoda Life Stage, in situ reporter) PMID:31042115
- trp-2: (Nematoda Life Stage, in situ reporter) PMID:15338614; (Nematoda Life Stage, in situ reporter) PMID:29883446
- ast-1: (Nematoda Life Stage, in situ reporter) PMID:17244357
- unc-32: (Nematoda Life Stage, in situ reporter) PMID:11110798; (Nematoda Life Stage, RNA in situ) PMID:11110798
- ttr-8: (Nematoda Life Stage, in situ reporter) PMID:15338614
- sre-4: (Nematoda Life Stage, in situ reporter) PMID:15338614; (Nematoda Life Stage, in situ reporter) PMID:29293491
- abt-4: (Nematoda Life Stage, in situ reporter) PMID:15338614
- dbt-1: (Nematoda Life Stage, in situ reporter) PMID:26683372
- nhr-156: (Nematoda Life Stage, in situ reporter) PMID:17244357
- syg-2: (Nematoda Life Stage, in situ reporter) PMID:15035988
- rhy-1: (Nematoda Life Stage, in situ reporter) PMID:16980385
- lurp-1: (Nematoda Life Stage, in situ reporter) PMID:15338614
- T10B5.2: (Nematoda Life Stage, in situ reporter) PMID:15338614
- cts-1: (Nematoda Life Stage, in situ reporter) PMID:15338614
- dop-4: (Nematoda Life Stage, in situ reporter) PMID:15338614; (Nematoda Life Stage, in situ reporter) PMID:16001968
- mnm-2: (Nematoda Life Stage, in situ reporter) PMID:17244357
- pink-1: (Nematoda Life Stage, in situ reporter) PMID:19251702
- rnf-5: (Nematoda Life Stage, in situ reporter) PMID:32981418
- dyf-5 (Serine/threonine-protein kinase dyf-5): (Nematoda Life Stage, in situ reporter) PMID:15338614; (Nematoda Life Stage, in situ reporter) PMID:22683808
- srt-65: (Nematoda Life Stage, in situ reporter) PMID:15338614
- acc-1: (Nematoda Life Stage, in situ reporter) PMID:26705699
- gsr-1: (Nematoda Life Stage, in situ reporter) PMID:27117030
- gcn-1: (Nematoda Life Stage, in situ reporter) PMID:25101958
- egl-38: (L3 larva Ce, in situ reporter) PMID:22901814; (Nematoda Life Stage, in situ reporter) PMID:17244357
- acds-10: (Nematoda Life Stage, in situ reporter) PMID:15338614
- ceh-49: (Nematoda Life Stage, in situ reporter) PMID:17244357
- F47B8.3: (Nematoda Life Stage, in situ reporter) PMID:18284693
- cex-2: (Nematoda Life Stage, in situ reporter) PMID:15338614
- pgp-2: (Nematoda Life Stage, in situ reporter) PMID:15338614
- glb-2: (Nematoda Life Stage, in situ reporter) PMID:18844991
- srr-6: (Nematoda Life Stage, in situ reporter) PMID:15338614
- ndua-12: (Nematoda Life Stage, in situ reporter) PMID:15338614
- ZK1067.4: (Nematoda Life Stage, in situ reporter) PMID:15338614
- nhr-108: (Nematoda Life Stage, in situ reporter) PMID:17244357
- T22D1.3 (CBS domain-containing protein;Inosine-5'-monophosphate dehydrogenase): (Nematoda Life Stage, in situ reporter) PMID:15338614
- gcc-1 (GRIP domain-containing protein): (Nematoda Life Stage, in situ reporter) PMID:17712020; (Nematoda Life Stage, in situ reporter) PMID:15338614
- ant-1.2: (Nematoda Life Stage, in situ reporter) PMID:18498090
- aakb-1: (Nematoda Life Stage, in situ reporter) PMID:24516399
- pbrm-1: (Nematoda Life Stage, in situ reporter) PMID:15338614
- srsx-30: (Nematoda Life Stage, in situ reporter) PMID:29293491; (Nematoda Life Stage, in situ reporter) PMID:15338614
- ced-4: (Nematoda Life Stage, in situ reporter) PMID:15338614
- dpy-2: (Nematoda Life Stage, in situ reporter) PMID:16458514
- ncx-3: (Nematoda Life Stage, in situ reporter) PMID:23893482
- sftb-2: (Nematoda Life Stage, in situ reporter) PMID:15338614
- mef-2 (MEF2 transcription factor homolog): (L1 larva Ce, in situ reporter) PMID:22901814
- srxa-3: (Nematoda Life Stage, in situ reporter) PMID:15338614
- C04B4.2: (Nematoda Life Stage, in situ reporter) PMID:15338614
- slc-17.2: (Nematoda Life Stage, in situ reporter) PMID:15338614
- hmt-1: (Nematoda Life Stage, in situ reporter) PMID:31053883; (Nematoda Life Stage, in situ reporter) PMID:20221439
- srt-70: (Nematoda Life Stage, in situ reporter) PMID:15338614
- sra-29: (Nematoda Life Stage, in situ reporter) PMID:15338614
- nhr-154: (Nematoda Life Stage, in situ reporter) PMID:20460175
- clh-2: (Nematoda Life Stage, in situ reporter) PMID:11078724
- nlp-16: (Nematoda Life Stage, in situ reporter) PMID:11717458
- ins-17: (Nematoda Life Stage, in situ reporter) PMID:25372608; (Nematoda Life Stage, in situ reporter) PMID:15338614; 1 more
- sra-38 (Serpentine Receptor, class A (alpha)): (Nematoda Life Stage, in situ reporter) PMID:15338614
- mir-90: (Nematoda Life Stage, in situ reporter) PMID:18981266
- ncs-5: (Nematoda Life Stage, in situ reporter) PMID:25653349
- alp-1: (Nematoda Life Stage, in situ reporter) PMID:15338614
- lir-2: (L3 larva Ce, in situ reporter) PMID:22901814
- gda-2: (Nematoda Life Stage, in situ reporter) PMID:15338614
- spv-1: (adult Ce, in situ reporter) PMID:26578656; (larva Ce, in situ reporter) PMID:26578656
- rpl-11.2: (Nematoda Life Stage, in situ reporter) PMID:15338614
- mir-793: (Nematoda Life Stage, in situ reporter) PMID:18981266
- figo-1: (Nematoda Life Stage, in situ reporter) PMID:16049479
- rab-1: (Nematoda Life Stage, in situ reporter) PMID:15338614
- F53C11.5: (Nematoda Life Stage, in situ reporter) PMID:15338614
- srw-138: (Nematoda Life Stage, in situ reporter) PMID:15338614
- sup-18: (Nematoda Life Stage, in situ reporter) PMID:24586202
- sax-2 (MOR2-PAG1_N domain-containing protein;Protein furry C-terminal domain-containing protein): (Nematoda Life Stage, in situ reporter) PMID:15473964
- sea-1: (Nematoda Life Stage, in situ reporter) PMID:17244357
- cdc-73: (Nematoda Life Stage, in situ reporter) PMID:15338614
- isp-1: (Nematoda Life Stage, in situ reporter) PMID:15338614
- acr-18: (Nematoda Life Stage, in situ reporter) PMID:23577128
- nhr-194: (Nematoda Life Stage, in situ reporter) PMID:22683808
- F16A11.1: (Nematoda Life Stage, in situ reporter) PMID:15338614
- nhr-40: (Nematoda Life Stage, in situ reporter) PMID:16920335
- clh-1: (Nematoda Life Stage, in situ reporter) PMID:33492228
- unc-108: (Nematoda Life Stage, in situ reporter) PMID:18256195
- ceh-19: (Nematoda Life Stage, in situ reporter) PMID:17244357
- kel-3: (Nematoda Life Stage, in situ reporter) PMID:15338614
- ztf-7: (L4 larva Ce, in situ reporter) PMID:22901814
- lis-1: (Nematoda Life Stage, in situ reporter) PMID:15338614
- srab-8: (Nematoda Life Stage, in situ reporter) PMID:15338614
- dyf-18: (Nematoda Life Stage, in situ reporter) PMID:15338614
- nfya-2: (Nematoda Life Stage, in situ reporter) PMID:17574230; (Nematoda Life Stage, RNA in situ) PMID:15704008
- ceh-17: (Nematoda Life Stage, in situ reporter) PMID:17244357
- C37C3.2: (Nematoda Life Stage, in situ reporter) PMID:15338614
- F40F8.1: (Nematoda Life Stage, in situ reporter) PMID:15338614
- mir-56: (Nematoda Life Stage, in situ reporter) PMID:18981266
- gta-1: (Nematoda Life Stage, in situ reporter) PMID:21611156; (Nematoda Life Stage, in situ reporter) PMID:15338614
- gpx-1: (Nematoda Life Stage, in situ reporter) PMID:15338614
- rpy-1: (Nematoda Life Stage, in situ reporter) PMID:15338614
- atp-3: (Nematoda Life Stage, in situ reporter) PMID:15338614
- nmy-2: (adult Ce, in situ reporter) PMID:28615630
- sdha-1: (Nematoda Life Stage, in situ reporter) PMID:15338614
- ccch-2: (Nematoda Life Stage, in situ reporter) PMID:17244357
- ceh-54: (Nematoda Life Stage, in situ reporter) PMID:17244357
- ztf-6: (Nematoda Life Stage, in situ reporter) PMID:16777607; (Nematoda Life Stage, in situ reporter) PMID:17244357
- C32F10.8 (alanine transaminase): (Nematoda Life Stage, in situ reporter) PMID:15338614
- cox-11: (Nematoda Life Stage, in situ reporter) PMID:15338614
- lev-8: (Nematoda Life Stage, in situ reporter) PMID:15990870
- smf-1: (Nematoda Life Stage, in situ reporter) PMID:19924247; (Nematoda Life Stage, in situ reporter) PMID:19785996
- madd-2: (Nematoda Life Stage, in situ reporter) PMID:15338614
- lys-1: (Nematoda Life Stage, in situ reporter) PMID:17526726
- mig-6: (Nematoda Life Stage, in situ reporter) PMID:15338614; (Nematoda Life Stage, in situ reporter) PMID:20805556
- R11.3: (Nematoda Life Stage, in situ reporter) PMID:15338614
- cyk-3: (Nematoda Life Stage, immunohistochemistry) PMID:11683918
- grd-6: (Nematoda Life Stage, in situ reporter) PMID:10523520; (Nematoda Life Stage, in situ reporter) PMID:15338614
- parg-2: (Nematoda Life Stage, in situ reporter) PMID:17188026
- C56G2.9: (Nematoda Life Stage, in situ reporter) PMID:15338614
- unc-18: (Nematoda Life Stage, in situ reporter) PMID:16911797
- dod-22: (Nematoda Life Stage, in situ reporter) PMID:17526726
- ins-32: (Nematoda Life Stage, in situ reporter) PMID:23539137
- cnx-1: (Nematoda Life Stage, in situ reporter) PMID:18458060; (Nematoda Life Stage, in situ reporter) PMID:15338614
- blos-1: (Nematoda Life Stage, in situ reporter) PMID:18284693
- rcan-1: (Nematoda Life Stage, in situ reporter) PMID:27871170
- klp-6: (Nematoda Life Stage, in situ reporter) PMID:15338614
- gna-1: (Nematoda Life Stage, in situ reporter) PMID:15338614
- snf-11: (Nematoda Life Stage, in situ reporter) PMID:15338614
- clec-38: (Nematoda Life Stage, in situ reporter) PMID:18434533
- mei-1 (Meiotic spindle formation protein mei-1): (Nematoda Life Stage, in situ reporter) PMID:26714646
- efn-4: (Nematoda Life Stage, in situ reporter) PMID:26903502
- sre-12: (Nematoda Life Stage, in situ reporter) PMID:15338614
- cav-2: (Nematoda Life Stage, in situ reporter) PMID:15338614
- daf-2: (Nematoda Life Stage, in situ reporter) PMID:23500073; (Nematoda Life Stage, in situ reporter) PMID:15338614; 2 more
- flp-34 (FMRF-Like Peptide): (Nematoda Life Stage, in situ reporter) PMID:32576621
- srh-18: (Nematoda Life Stage, in situ reporter) PMID:15338614
- klc-2: (Nematoda Life Stage, in situ reporter) PMID:15338614
- srt-68: (Nematoda Life Stage, in situ reporter) PMID:15338614
- ric-8: (Nematoda Life Stage, in situ reporter) PMID:15338614
- W04B5.5: (Nematoda Life Stage, in situ reporter) PMID:15338614
- par-5: (Nematoda Life Stage, in situ reporter) PMID:16860373
- cyp-29A2: (Nematoda Life Stage, in situ reporter) PMID:15338614
- gcy-12 (Receptor-type guanylate cyclase gcy-12): (Nematoda Life Stage, in situ reporter) PMID:26434723
- str-249: (Nematoda Life Stage, in situ reporter) PMID:29293491
- tiar-1 (Cytotoxic granule-associated RNA binding protein tiar-1;RRM domain-containing protein): (Nematoda Life Stage, in situ reporter) PMID:15338614
- nssp-84 (neuronal small secreted protein): (Nematoda Life Stage, in situ reporter) PMID:18284693
- cnnm-3: (Nematoda Life Stage, in situ reporter) PMID:15338614
- ral-1 (small monomeric GTPase): (Nematoda Life Stage, in situ reporter) PMID:15338614
- rps-29: (Nematoda Life Stage, in situ reporter) PMID:15338614
- ins-30: (Nematoda Life Stage, in situ reporter) PMID:23539137
- usp-46: (Nematoda Life Stage, in situ reporter) PMID:21273419
- ipla-6: (Nematoda Life Stage, in situ reporter) PMID:15338614
- ceh-9 (Homeobox protein ceh-9): (L2 larva Ce, in situ reporter) PMID:22901814; (L3 larva Ce, in situ reporter) PMID:22901814; 1 more
- ten-1 (EGF-like domain-containing protein;Teneurin-1;Tox-GHH domain-containing protein): (Nematoda Life Stage, in situ reporter) PMID:15338614; (Nematoda Life Stage, in situ reporter) PMID:20497576
- F37A4.6: (Nematoda Life Stage, in situ reporter) PMID:15338614
- let-92: (Nematoda Life Stage, in situ reporter) PMID:15338614
- W02B3.4: (Nematoda Life Stage, in situ reporter) PMID:15338614
- daf-31: (Nematoda Life Stage, in situ reporter) PMID:15338614
- sra-10: (Nematoda Life Stage, in situ reporter) PMID:15338614
- vab-2 (Ephrin RBD domain-containing protein): (Nematoda Life Stage, immunohistochemistry) PMID:10619431
- glb-23: (Nematoda Life Stage, in situ reporter) PMID:18844991
- EGAP798.1: (Nematoda Life Stage, in situ reporter) PMID:15338614
- mir-241: (Nematoda Life Stage, in situ reporter) PMID:18981266
- R07G3.8: (Nematoda Life Stage, in situ reporter) PMID:17244357; (Nematoda Life Stage, in situ reporter) PMID:15338614
- tra-1 (Sex-determining transformer protein 1): (Nematoda Life Stage, in situ reporter) PMID:15338614
- sod-4 (Extracellular superoxide dismutase;Superoxide dismutase): (Nematoda Life Stage, in situ reporter) PMID:15338614
- srh-76: (Nematoda Life Stage, in situ reporter) PMID:29293491
- repo-1: (Nematoda Life Stage, in situ reporter) PMID:15338614
- daf-12: (L3 larva Ce, in situ reporter) PMID:22901814; (Nematoda Life Stage, in situ reporter) PMID:10859169
- pos-1: (Nematoda Life Stage, in situ reporter) PMID:17244357
- spin-1 (Major facilitator superfamily (MFS) profile domain-containing protein): (Nematoda Life Stage, in situ reporter) PMID:15338614
- sel-10: (Nematoda Life Stage, in situ reporter) PMID:17626846; (Nematoda Life Stage, in situ reporter) PMID:19528325
- dpy-31: (Nematoda Life Stage, in situ reporter) PMID:15579684
- col-99: (larva Ce, in situ reporter) PMID:29550247
- ckr-2: (Nematoda Life Stage, in situ reporter) PMID:34766905
- sra-20: (Nematoda Life Stage, in situ reporter) PMID:15338614
- ZC13.1: (Nematoda Life Stage, in situ reporter) PMID:15338614
- ins-29 (INSulin related): (Nematoda Life Stage, in situ reporter) PMID:23539137
- clh-6: (Nematoda Life Stage, in situ reporter) PMID:15338614
- ldb-1: (Nematoda Life Stage, in situ reporter) PMID:17244357; (Nematoda Life Stage, in situ reporter) PMID:34549172
- fbl-1: (Nematoda Life Stage, in situ reporter) PMID:15338614
- ZC155.2: (Nematoda Life Stage, in situ reporter) PMID:18284693
- cdk-4: (Nematoda Life Stage, in situ reporter) PMID:10518501
- unc-9 (Innexin;Innexin unc-9): (Nematoda Life Stage, in situ reporter) PMID:16434400; (Nematoda Life Stage, in situ reporter) PMID:17658257
- hlh-30: (Nematoda Life Stage, in situ reporter) PMID:15338614
- C35D10.12: (Nematoda Life Stage, in situ reporter) PMID:15338614
- sru-38: (Nematoda Life Stage, in situ reporter) PMID:15338614
- E02D9.1 (K Homology domain-containing protein): (Nematoda Life Stage, in situ reporter) PMID:15338614
- R04B5.6: (Nematoda Life Stage, in situ reporter) PMID:17848203
- egl-4: (Nematoda Life Stage, in situ reporter) PMID:11181837; (Nematoda Life Stage, in situ reporter) PMID:12571101
- clec-64: (Nematoda Life Stage, in situ reporter) PMID:27732864
- glb-3: (Nematoda Life Stage, in situ reporter) PMID:36370505; (Nematoda Life Stage, in situ reporter) PMID:18844991
- Y97E10AR.2 (Gamma-glutamyltransferase): (Nematoda Life Stage, in situ reporter) PMID:17848203
- pes-1: (Nematoda Life Stage, in situ reporter) PMID:22683808
- klp-4: (Nematoda Life Stage, in situ reporter) PMID:22855524; (Nematoda Life Stage, in situ reporter) PMID:15338614
- spp-7: (Nematoda Life Stage, in situ reporter) PMID:17526726
- sir-2.1: (Nematoda Life Stage, in situ reporter) PMID:19896965
- nlp-10: (Nematoda Life Stage, in situ reporter) PMID:10676452
- Y40B1B.7: (Nematoda Life Stage, in situ reporter) PMID:21611156; (Nematoda Life Stage, in situ reporter) PMID:15338614
- abts-1: (Nematoda Life Stage, in situ reporter) PMID:21427702; (Nematoda Life Stage, in situ reporter) PMID:15338614
- cylc-2: (Nematoda Life Stage, in situ reporter) PMID:19875417
- vms-1: (Nematoda Life Stage, in situ reporter) PMID:21070972
- attf-4: (adult Ce, in situ reporter) PMID:22901814
- sra-17: (Nematoda Life Stage, in situ reporter) PMID:15338614
- madf-10: (Nematoda Life Stage, in situ reporter) PMID:18284693
- mecr-1: (Nematoda Life Stage, in situ reporter) PMID:15338614
- cebp-2: (adult Ce, in situ reporter) PMID:22901814
- sre-11 (Serpentine Receptor, class E (Epsilon)): (Nematoda Life Stage, in situ reporter) PMID:15338614
- nhr-20: (Nematoda Life Stage, in situ reporter) PMID:17244357; (Nematoda Life Stage, in situ reporter) PMID:15338614
- glp-1: (Nematoda Life Stage, in situ reporter) PMID:21549604; (Nematoda Life Stage, in situ reporter) PMID:23305862; 1 more
- dgk-1: (Nematoda Life Stage, in situ reporter) PMID:15338614
- lim-7: (Nematoda Life Stage, in situ reporter) PMID:17244357; (Nematoda Life Stage, in situ reporter) PMID:10419689; 1 more
- npr-16 (G-protein coupled receptors family 1 profile domain-containing protein): (Nematoda Life Stage, in situ reporter) PMID:16480708
- alr-1: (L3 larva Ce, in situ reporter) PMID:22901814; (Nematoda Life Stage, in situ reporter) PMID:17244357; 2 more
- arl-8: (Nematoda Life Stage, in situ reporter) PMID:15338614
- avr-14: (Nematoda Life Stage, in situ reporter) PMID:26156999
- ubc-1: (Nematoda Life Stage, in situ reporter) PMID:15338614
- mtss-1: (Nematoda Life Stage, in situ reporter) PMID:15338614
- xbx-3: (Nematoda Life Stage, in situ reporter) PMID:22683808
- smg-2: (Nematoda Life Stage, in situ reporter) PMID:15338614
- mut-7: (Nematoda Life Stage, in situ reporter) PMID:15338614
- mls-2: (Nematoda Life Stage, immunohistochemistry) PMID:16107479; (Nematoda Life Stage, in situ reporter) PMID:17244357
- F09G2.2: (Nematoda Life Stage, in situ reporter) PMID:24098140
- xpc-1: (Nematoda Life Stage, in situ reporter) PMID:15338614
- prdx-2: (Nematoda Life Stage, in situ reporter) PMID:15338614; (Nematoda Life Stage, in situ reporter) PMID:25640076
- F56C9.10: (Nematoda Life Stage, in situ reporter) PMID:15338614
- cpna-2 (Copine family protein 2): (Nematoda Life Stage, in situ reporter) PMID:15338614
- rin-1: (Nematoda Life Stage, in situ reporter) PMID:23900541
- tag-68: (Nematoda Life Stage, in situ reporter) PMID:17244357
- npr-22: (Nematoda Life Stage, in situ reporter) PMID:28128367
- F26F4.6: (Nematoda Life Stage, in situ reporter) PMID:15338614
- pmk-1: (Nematoda Life Stage, in situ reporter) PMID:23117578
- npr-17: (Nematoda Life Stage, in situ reporter) PMID:27194330
- dyf-11: (Nematoda Life Stage, in situ reporter) PMID:22683808; (Nematoda Life Stage, in situ reporter) PMID:15338614
- unc-43: (Nematoda Life Stage, in situ reporter) PMID:15338614
- sto-1: (Nematoda Life Stage, in situ reporter) PMID:15338614
- srxa-14: (Nematoda Life Stage, in situ reporter) PMID:15338614
- ccch-3: (Nematoda Life Stage, in situ reporter) PMID:17244357
- best-13: (Nematoda Life Stage, in situ reporter) PMID:15338614
- C08B6.8: (Nematoda Life Stage, in situ reporter) PMID:15338614
- let-363: (Nematoda Life Stage, in situ reporter) PMID:29515755
- cca-1: (Nematoda Life Stage, in situ reporter) PMID:28165324; (Nematoda Life Stage, in situ reporter) PMID:15338614
- str-33: (Nematoda Life Stage, in situ reporter) PMID:21937442
- ins-33: (Nematoda Life Stage, in situ reporter) PMID:25128585
- F13B12.1: (Nematoda Life Stage, in situ reporter) PMID:21611156
- mod-1: (Nematoda Life Stage, in situ reporter) PMID:19193891; (Nematoda Life Stage, in situ reporter) PMID:24910101; 3 more
- lmd-3: (Nematoda Life Stage, in situ reporter) PMID:15338614
- srxa-1: (Nematoda Life Stage, in situ reporter) PMID:15338614
- kcnl-2: (Nematoda Life Stage, in situ reporter) PMID:11997343; (Nematoda Life Stage, in situ reporter) PMID:24040423
- rpl-12: (Nematoda Life Stage, in situ reporter) PMID:15338614
- swsn-4: (Nematoda Life Stage, in situ reporter) PMID:15338614
- nstp-2: (Nematoda Life Stage, in situ reporter) PMID:15338614
- nhr-196: (Nematoda Life Stage, in situ reporter) PMID:17244357
- cah-6: (Nematoda Life Stage, in situ reporter) PMID:21435556
- apb-1: (Nematoda Life Stage, in situ reporter) PMID:15338614
- mir-242: (Nematoda Life Stage, in situ reporter) PMID:18981266
- rap-1 (Ras-related protein Rap-1): (Nematoda Life Stage, in situ reporter) PMID:15338614
- rpt-4: (Nematoda Life Stage, in situ reporter) PMID:15338614
- sre-52: (Nematoda Life Stage, in situ reporter) PMID:15338614
- tkr-3: (Nematoda Life Stage, in situ reporter) PMID:15338614
- csnk-1: (Nematoda Life Stage, in situ reporter) PMID:37099597
- ceh-28: (Nematoda Life Stage, in situ reporter) PMID:15338614
- cct-1: (Nematoda Life Stage, in situ reporter) PMID:15338614
- dhhc-4: (Nematoda Life Stage, in situ reporter) PMID:15338614
- nlp-20: (Nematoda Life Stage, in situ reporter) PMID:11717458
- eif-3.E (Eukaryotic translation initiation factor 3 subunit E): (Nematoda Life Stage, in situ reporter) PMID:15338614
- tre-2: (Nematoda Life Stage, in situ reporter) PMID:15338614
- lip-1: (Nematoda Life Stage, in situ reporter) PMID:15338614
- srab-11: (Nematoda Life Stage, in situ reporter) PMID:15338614
- sem-4: (L2 larva Ce, in situ reporter) PMID:22901814
- F26A1.8: (Nematoda Life Stage, in situ reporter) PMID:15338614
- pudl-1: (Nematoda Life Stage, in situ reporter) PMID:23799143
- apb-3: (Nematoda Life Stage, in situ reporter) PMID:15338614
- his-13: (Nematoda Life Stage, in situ reporter) PMID:15338614
- mir-785: (Nematoda Life Stage, in situ reporter) PMID:18981266
- hex-1 (Beta-hexosaminidase A): (Nematoda Life Stage, in situ reporter) PMID:15338614
- aff-1: (Nematoda Life Stage, in situ reporter) PMID:17488621
- F35A5.8: (Nematoda Life Stage, in situ reporter) PMID:15338614
- ergi-1: (Nematoda Life Stage, in situ reporter) PMID:15338614
- glb-18 (Globin domain-containing protein): (Nematoda Life Stage, in situ reporter) PMID:15338614; (Nematoda Life Stage, in situ reporter) PMID:18844991
- ttc-4: (Nematoda Life Stage, in situ reporter) PMID:15338614
- kars-1: (Nematoda Life Stage, in situ reporter) PMID:15338614
- Y43F4A.3: (Nematoda Life Stage, in situ reporter) PMID:20430011
- memo-1: (L4 larva Ce, in situ reporter) PMID:28085666
- vab-8: (Nematoda Life Stage, immunohistochemistry) PMID:9581759
- npp-19: (Nematoda Life Stage, in situ reporter) PMID:15338614
- glb-1: (Nematoda Life Stage, in situ reporter) PMID:18844991
- aman-2: (Nematoda Life Stage, in situ reporter) PMID:16864579; (Nematoda Life Stage, in situ reporter) PMID:15338614
- nlp-18 (Neuropeptide-Like Protein): (Nematoda Life Stage, in situ reporter) PMID:11717458
- srab-6: (Nematoda Life Stage, in situ reporter) PMID:15338614
- rgs-9: (Nematoda Life Stage, in situ reporter) PMID:15338614
- dyf-13: (Nematoda Life Stage, in situ reporter) PMID:22683808
- sra-21: (Nematoda Life Stage, in situ reporter) PMID:15338614
- nhr-112 (Nuclear receptor domain-containing protein): (Nematoda Life Stage, in situ reporter) PMID:15338614
- blmp-1: (Nematoda Life Stage, in situ reporter) PMID:21177963
- T14B1.1 (DUF4116 domain-containing protein): (Nematoda Life Stage, in situ reporter) PMID:16458514
- snt-3: (Nematoda Life Stage, in situ reporter) PMID:33570571
- hmg-5: (Nematoda Life Stage, in situ reporter) PMID:17244357
- eif-1.A (Eukaryotic translation initiation factor 4C): (Nematoda Life Stage, in situ reporter) PMID:15338614
- ins-6: (Nematoda Life Stage, in situ reporter) PMID:25128585
- nra-1: (Nematoda Life Stage, in situ reporter) PMID:15990870
- hsp-90: (Nematoda Life Stage, in situ reporter) PMID:21980476
- snap-1 (Alpha-soluble NSF attachment protein;C2H2-type domain-containing protein): (Nematoda Life Stage, in situ reporter) PMID:15338614
- gale-1: (Nematoda Life Stage, in situ reporter) PMID:15338614
- cfz-2: (Nematoda Life Stage, in situ reporter) PMID:16109397
- rib-1: (larva Ce, in situ reporter) PMID:28068429; (adult Ce, in situ reporter) PMID:28068429; 3 more
- R13H7.2: (Nematoda Life Stage, in situ reporter) PMID:15338614
- hsf-2: (Nematoda Life Stage, in situ reporter) PMID:17244357
- col-89: (Nematoda Life Stage, in situ reporter) PMID:15338614
- osm-1: (Nematoda Life Stage, in situ reporter) PMID:22683808; (Nematoda Life Stage, in situ reporter) PMID:15338614
- unc-37 (Transcription factor unc-37): (Nematoda Life Stage, in situ reporter) PMID:15338614
- tes-1: (Nematoda Life Stage, in situ reporter) PMID:15338614
- ccch-1 (C3H1-type domain-containing protein): (Nematoda Life Stage, in situ reporter) PMID:21611156
- mgl-2: (Nematoda Life Stage, in situ reporter) PMID:17244357
- rgs-1: (Nematoda Life Stage, in situ reporter) PMID:15338614
- srab-7 (G protein-coupled receptor;Serpentine Receptor, class AB (Class A-like)): (Nematoda Life Stage, in situ reporter) PMID:15338614
- cerk-1: (Nematoda Life Stage, in situ reporter) PMID:15338614
- srw-108 (G_PROTEIN_RECEP_F1_2 domain-containing protein): (Nematoda Life Stage, in situ reporter) PMID:15338614
- unc-119: (Nematoda Life Stage, in situ reporter) PMID:32550391
- nucb-1: (Nematoda Life Stage, in situ reporter) PMID:18629017
- ccdc-55: (Nematoda Life Stage, in situ reporter) PMID:15338614
- lin-13: (adult Ce, in situ reporter) PMID:22901814; (Nematoda Life Stage, in situ reporter) PMID:15338614
- sre-44: (Nematoda Life Stage, in situ reporter) PMID:15338614
- glc-1: (Nematoda Life Stage, in situ reporter) PMID:22301316
- lin-41: (Nematoda Life Stage, in situ reporter) PMID:16458514; (Nematoda Life Stage, in situ reporter) PMID:23599497
- mir-245: (Nematoda Life Stage, in situ reporter) PMID:18981266
- tmc-1: (Nematoda Life Stage, expression assay) PMID:29395910; (Nematoda Life Stage, in situ reporter) PMID:25695879

Structure: head neuron
neuron with its cell body situated in the head, excluding the pharynx.
Identifier: WBbt:0006751
Parent terms: is a neuron; part of head
Child terms with annotated genes: BAGR (85); BAGL (85); AWCR (130); AWCL (130); AWBR (111); AWBL (112); AWAR (92); AWAL (93); AVL (39); AVKR (53); AVKL (52); AVJR (46); AVJL (46); AVHR (40); AVHL (40); AVER (65); AVEL (65); AVDR (62); AVDL (62); AVBR (57); AVBL (57); AVAR (95); AVAL (95); AUAR (54); AUAL (55); ASKR (175); ASKL (177); ASJR (142); ASJL (144); ASIR (262); ASIL (262); ASHR (166); ASHL (167); ASGR (98); ASGL (99); ASER (165); ASEL (167); RIML (58); AQR (69); RIH (42); RID (58); RICR (55); RICL (55); RIBR (46); ALA (58); RIBL (46); AIZR (47); RIAR (47); AIZL (47); RIAL (48); AIYR (125); AIYL (126); AINR (47); AINL (47); AIMR (62); AIML (62); AIBR (50); AIBL (50); AIAR (50); AIAL (50)
